Hydroureter
Homo sapiens, Human Phenotype Ontology gene annotations

The distention of the ureter with urine.

Identifier: HP:0000072
Synonyms: Dilated ureter; Megaureter; Swelling of ureter; Ureteral dilatation; Wide ureter
Parent terms: is a Abnormal ureter morphology
Child terms with annotated genes: Congenital megaureter (4)

Genes with this phenotype in their diseases (79):
- FANCG (FA complementation group G): Fanconi anemia (ORPHA:84, occasional)
- FAAP100 (FA core complex associated protein 100): Fanconi anemia (ORPHA:84, occasional)
- SLX4 (SLX4 structure-specific endonuclease subunit): Fanconi anemia (ORPHA:84, occasional)
- HS2ST1 (heparan sulfate 2-O-sulfotransferase 1): neurofacioskeletal syndrome with or without renal agenesis (OMIM:619194, 1/4)
- CCNQ (cyclin Q): syndactyly-telecanthus-anogenital and renal malformations syndrome (OMIM:300707, 1/6)
- LAMB3 (laminin subunit beta 3): Severe generalized junctional epidermolysis bullosa (ORPHA:79404, occasional)
- FANCF (FA complementation group F): Fanconi anemia (ORPHA:84, occasional)
- PIGT (phosphatidylinositol glycan anchor biosynthesis class T): multiple congenital anomalies-hypotonia-seizures syndrome 3 (OMIM:615398, 3/4)
- RIPK4 (receptor interacting serine/threonine kinase 4): CHAND syndrome (ORPHA:1401, frequent)
- GLI1 (GLI family zinc finger 1): Ellis-Van Creveld syndrome (ORPHA:289, occasional)
- PIGN (phosphatidylinositol glycan anchor biosynthesis class N): Multiple congenital anomalies-hypotonia-seizures syndrome (ORPHA:280633, occasional)
- RAD51 (RAD51 recombinase): Fanconi anemia (ORPHA:84, occasional)
- BCOR (BCL6 corepressor): microphthalmia, syndromic 1 (OMIM:309800); Microphthalmia, Lenz type (ORPHA:568, frequent)
- WFS1 (wolframin ER transmembrane glycoprotein): Wolfram syndrome 1 (OMIM:222300)
- ERCC8 (ERCC excision repair 8, CSA ubiquitin ligase complex subunit): Cockayne syndrome type 3 (ORPHA:90324, occasional)
- FANCB (FA complementation group B): Fanconi anemia (ORPHA:84, occasional)
- FLNA (filamin A): frontometaphyseal dysplasia 1 (OMIM:305620)
- LAMC2 (laminin subunit gamma 2): Severe generalized junctional epidermolysis bullosa (ORPHA:79404, occasional)
- GPC3 (glypican 3): Simpson-Golabi-Behmel syndrome (ORPHA:373, frequent)
- SOS2 (SOS Ras/Rho guanine nucleotide exchange factor 2): Noonan syndrome 9 (OMIM:616559, 1/5)
- BRIP1 (BRCA1 interacting DNA helicase 1): Fanconi anemia (ORPHA:84, occasional)
- EDNRA (endothelin receptor type A): mandibulofacial dysostosis with alopecia (OMIM:616367, 1/4)
- PIEZO2 (piezo type mechanosensitive ion channel component 2): Marden-Walker syndrome (ORPHA:2461, occasional)
- SMC3 (structural maintenance of chromosomes 3): Cornelia de Lange syndrome 3 (OMIM:610759, 1/16)
- EVC (EvC ciliary complex subunit 1): Ellis-Van Creveld syndrome (ORPHA:289, occasional)
- FANCE (FA complementation group E): Fanconi anemia (ORPHA:84, occasional)
- EVC2 (EvC ciliary complex subunit 2): Ellis-Van Creveld syndrome (ORPHA:289, occasional)
- LMOD1 (leiomodin 1): megacystis-microcolon-intestinal hypoperistalsis syndrome 3 (OMIM:619362, 1/1); Megacystis-microcolon-intestinal hypoperistalsis syndrome (ORPHA:2241, frequent)
- PRKACA (protein kinase cAMP-activated catalytic subunit alpha): Ellis-Van Creveld syndrome (ORPHA:289, occasional)
- FANCD2 (FA complementation group D2): Fanconi anemia (ORPHA:84, occasional)
- AQP2 (aquaporin 2): Arginine vasopressin resistance (ORPHA:223, occasional)
- FANCC (FA complementation group C): Fanconi anemia (ORPHA:84, occasional)
- MKKS (MKKS centrosomal shuttling protein): McKusick-Kaufman syndrome (OMIM:236700)
- MED12 (mediator complex subunit 12): cholestasis-pigmentary retinopathy-cleft palate syndrome (OMIM:301068, 1/4)
- SETBP1 (SET binding protein 1): Schinzel-Giedion midface retraction syndrome (OMIM:269150)
- ERCC6 (ERCC excision repair 6, chromatin remodeling factor): Cockayne syndrome type 3 (ORPHA:90324, occasional)
- NSD1 (nuclear receptor binding SET domain protein 1): Sotos syndrome (OMIM:117550, 1/8)
- RAD51C (RAD51 paralog C): Fanconi anemia (ORPHA:84, occasional)
- RAB23 (RAB23, member RAS oncogene family): RAB23-related Carpenter syndrome (OMIM:201000)
- LONP1 (lon peptidase 1, mitochondrial): CODAS syndrome (ORPHA:1458, occasional)
- FOXF1 (forkhead box F1): alveolar capillary dysplasia with misalignment of pulmonary veins (OMIM:265380, 6/51)
- FANCL (FA complementation group L): Fanconi anemia (ORPHA:84, occasional)
- BRCA1 (BRCA1 DNA repair associated): Fanconi anemia (ORPHA:84, occasional)
- FANCI (FA complementation group I): Fanconi anemia (ORPHA:84, occasional)
- RFWD3 (ring finger and WD repeat domain 3): Fanconi anemia (ORPHA:84, occasional)
- SOX17 (SRY-box transcription factor 17): vesicoureteral reflux 3 (OMIM:613674, 1/4)
- NAA10 (N-alpha-acetyltransferase 10, NatA catalytic subunit): microphthalmia, syndromic 1 (OMIM:309800); Microphthalmia, Lenz type (ORPHA:568, frequent)
- GLI3 (GLI family zinc finger 3): Pallister-Hall syndrome (OMIM:146510)
- DYNC2LI1 (dynein cytoplasmic 2 light intermediate chain 1): Ellis-Van Creveld syndrome (ORPHA:289, occasional)
- XRCC2 (X-ray repair cross complementing 2): Fanconi anemia (ORPHA:84, occasional)
- NDUFAF3 (NADH:ubiquinone oxidoreductase complex assembly factor 3): mitochondrial complex I deficiency, nuclear type 18 (OMIM:618240, 1/5)
- TAF4 (TATA-box binding protein associated factor 4): intellectual developmental disorder, autosomal dominant 73 (OMIM:620450, 1/1)
- RNU4ATAC (RNA, U4atac small nuclear): Microcephalic osteodysplastic primordial dwarfism types I and III (ORPHA:2636, very frequent)
- MYLK (myosin light chain kinase): megacystis-microcolon-intestinal hypoperistalsis syndrome 1 (OMIM:249210); Megacystis-microcolon-intestinal hypoperistalsis syndrome (ORPHA:2241, frequent)
- HPSE2 (heparanase 2 (inactive)): urofacial syndrome type 1 (OMIM:236730)
- PRKACB (protein kinase cAMP-activated catalytic subunit beta): Ellis-Van Creveld syndrome (ORPHA:289, occasional)
- AVPR2 (arginine vasopressin receptor 2): Arginine vasopressin resistance (ORPHA:223, occasional)
- BRCA2 (BRCA2 DNA repair associated): Fanconi anemia (ORPHA:84, occasional)
- TBX18 (T-box transcription factor 18): congenital anomalies of kidney and urinary tract 2 (OMIM:143400, 1/12)
- ACTG2 (actin gamma 2, smooth muscle): Megacystis-Microcolon-Intestinal Hypoperistalsis Syndrome 5 (OMIM:619431, 1/2); Familial visceral myopathy (ORPHA:2604, very frequent); Megacystis-microcolon-intestinal hypoperistalsis syndrome (ORPHA:2241, frequent)
- DDB1 (damage specific DNA binding protein 1): White-Kernohan syndrome (OMIM:619426, 1/8)
- FANCA (FA complementation group A): Fanconi anemia (ORPHA:84, occasional)
- PALB2 (partner and localizer of BRCA2): Fanconi anemia (ORPHA:84, occasional)
- CHRM3 (cholinergic receptor muscarinic 3): Prune belly syndrome (ORPHA:2970, very frequent); prune belly syndrome (OMIM:100100)
- FANCM (FA complementation group M): Fanconi anemia (ORPHA:84, occasional)
- ERCC4 (ERCC excision repair 4, endonuclease catalytic subunit): Fanconi anemia (ORPHA:84, occasional)
- GPC4 (glypican 4): Simpson-Golabi-Behmel syndrome (ORPHA:373, frequent)
- ACTG1 (actin gamma 1): Baraitser-Winter cerebrofrontofacial syndrome (ORPHA:2995, frequent)
- TP63 (tumor protein p63): ectrodactyly, ectodermal dysplasia, and cleft lip-palate syndrome 3 (OMIM:604292)
- LAMA3 (laminin subunit alpha 3): Severe generalized junctional epidermolysis bullosa (ORPHA:79404, occasional)
- MYH11 (myosin heavy chain 11): Megacystis-microcolon-intestinal hypoperistalsis syndrome (ORPHA:2241, frequent)
- MBTPS2 (membrane bound transcription factor peptidase, site 2): Ichthyosis follicularis-alopecia-photophobia syndrome (ORPHA:2273, occasional)
- BBS12 (Bardet-Biedl syndrome 12): Bardet-Biedl syndrome 12 (OMIM:615989, 1/2)
- PLD1 (phospholipase D1): cardiac valvular defect, developmental (OMIM:212093)
- MAD2L2 (mitotic arrest deficient 2 like 2): Fanconi anemia (ORPHA:84, occasional)
- ARID1B (AT-rich interaction domain 1B): Coffin-Siris syndrome 1 (OMIM:135900, 1/9)
- FAM20C (FAM20C golgi associated secretory pathway kinase): lethal osteosclerotic bone dysplasia (OMIM:259775, occasional)
- ACTB (actin beta): Baraitser-Winter cerebrofrontofacial syndrome (ORPHA:2995, frequent)
- UBE2T (ubiquitin conjugating enzyme E2 T): Fanconi anemia (ORPHA:84, occasional)

Further genes annotated to more specific terms (1):
MED16
